Organism: Homo sapiens
Source: miEAA, miRTarBase mature

microRNAs (2):
- hsa-miR-197-3p
- hsa-miR-335-5p

microRNA set: THEMIS2
